malignant choroid melanoma
Homo sapiens, Rat Genome Database disease ontology annotations

Identifier: DOID:6438
Synonyms: choroidal melanoma; malignant melanoma of choroid; melanoma of the choroid
Parent terms: is a choroid cancer
Evidence codes: IAGP association of genotype and phenotype

Genes annotated directly (1):
- EIF1AX (eukaryotic translation initiation factor 1A X-linked): IAGP from ClinVar PMID:25741868
